Organism: Homo sapiens
Source: Harmonizome dataset Pathway Commons Protein-Protein Interactions
Set type: interacting protein
Association: protein-protein associations from low-throughput or high-throughput protein-protein interaction data
Measurement: association by data aggregation

Genes (527):
AASDHPPT, ABI1, ABL1, ABL2, ACTB, ADNP, AFF2, AGAP2, AGER, AGTR1, AIRE, AKT1, AKT2, AKT3, ALK, AR, ARAP1, ARHGAP12, ARHGAP20, ARHGAP32, ARHGAP9, ARHGEF11, ARHGEF2, ARHGEF5, ASAP1,
ASAP2, AXL, B2M, BAG3, BCR, BDNF, BICRA, BLNK, BTC, BTK, CAMK2A, CAMK4, CAST, CAV1, CBL, CBLB, CD19, CD22, CD247, CD28, CD2AP, CD3D, CD3E, CD3G, CD4,
CD79A, CD79B, CD80, CD86, CDC37, CDC42, CDK13, CENPF, CEP43, CHAF1A, CKAP5, CNTRL, CPSF6, CREB1, CRK, CRKL, CSK, CSMD2, CSRP1, CTSS, CTTN, CUX1, DAB1, DAPP1, DCC,
DDIT4, DDR1, DGKZ, DIAPH1, DLGAP1, DLGAP3, DLX4, DNM1, DNM2, DNM3, DOCK4, DOCK5, DOK1, DPP7, DTNBP1, DUSP15, DVL1, DVL2, DVL3, EEF1A1, EFNA3, EFNA5, EFS, EGF, EGFR,
EHD4, EIF4B, ELMO2, EPHA1, EPHA4, EPHB2, EPHB3, EPO, EPOR, EPS15L1, EPX, ERBB2, ERBB3, ERBB4, EREG, ERRFI1, EXTL3, F2RL2, FANCA, FAS, FAU, FCER1A, FCER1G, FCGR1A, FCGR2A,
FCGR2B, FCGR2C, FCGR3A, FER, FGD6, FGF1, FGF10, FGF16, FGF17, FGF18, FGF19, FGF2, FGF20, FGF22, FGF23, FGF3, FGF4, FGF5, FGF6, FGF7, FGF8, FGF9, FGFR1, FGFR1OP2, FGFR2,
FGFR3, FGFR4, FLNA, FLNB, FLNC, FLT1, FN3K, FRS2, FYB1, FYN, GAB1, GAB2, GAK, GAREM1, GAREM2, GHR, GIT1, GNA11, GNA14, GNA15, GNAI1, GNAI2, GNAI3, GNAO1, GNAQ,
GNAZ, GNB1, GNB2, GNB3, GNB4, GNB5, GNG10, GNG11, GNG12, GNG13, GNG2, GNG3, GNG4, GNG5, GNG7, GNG8, GNGT1, GNGT2, GRAP, GRAP2, GRB2, GRIN1, GRIN2A, GRIN2B, GSN,
GTF2H1, GTF3C4, HACD3, HBEGF, HCK, HGF, HGS, HLA-DPA1, HLA-DPB1, HLA-DQA1, HLA-DQA2, HLA-DQB1, HLA-DQB2, HLA-DRA, HLA-DRB1, HLA-DRB3, HLA-DRB4, HLA-DRB5, HLA-E, HRAS, HSP90AA1, HUNK, IBTK, ID4, IGF2BP1,
IGHD, IGHE, IGHG1, IGHG2, IGHG3, IGHG4, IGHM, IGKC, IGKV1-5, IGKV4-1, IGLC1, IGLC2, IGLC3, IGLC6, IL3RA, INPP5D, INPPL1, INSL6, INSR, IRF7, IRS1, IRS2, IRS4, ISG20L2, ITK,
ITPR1, ITPR2, ITPR3, JAK1, JAK2, JAK3, KDR, KHDRBS1, KIRREL1, KIT, KITLG, KL, KLB, KLRC2, KLRD1, KLRK1, KRAS, KRT18, KRT74, LAT, LAT2, LCK, LCP2, LIFR, LIG3,
LIMD1, LMNB1, LRRFIP1, LTK, LYN, MAP2K4, MAP2K7, MAP3K1, MAP3K5, MAP4, MAP4K1, MAP4K3, MAP4K5, MAPK14, MAPK8IP3, MARK1, MEP1B, MEPE, MET, MRAS, MS4A2, MST1R, MTIF2, MYCBP, MYLK,
MYO18A, NCAM1, NCK1, NCK2, NCKAP1, NELFB, NELL1, NFAT5, NGF, NISCH, NPM1, NRAS, NRF1, NRG1, NRG2, NRG3, NRG4, NTF3, NTF4, NTMT1, NTN1, NTN3, NTN4, NTNG1, NTNG2,
NTRK1, NTRK2, NTRK3, ODR4, PAK1, PAK2, PALM2AKAP2, PDGFA, PDGFB, PDGFC, PDGFD, PDGFRA, PDGFRB, PDIA2, PDLIM5, PDX1, PECAM1, PGF, PHACTR2, PICALM, PIK3AP1, PIK3C2B, PIK3CA, PIK3CB, PIK3CD,
PIK3CG, PIK3R1, PIK3R2, PIK3R3, PIK3R5, PIK3R6, PIP4K2A, PIP4K2B, PIP5K1A, PIP5K1B, PIP5K1C, PITPNA, PKN2, PLCB2, PLCG2, PLD1, PLD2, PLXNB1, PLXNB2, PML, PPFIA4, PPM1B, PPP1CA, PPP1CC, PPP2R5E,
PPP5C, PRKACA, PRKCA, PRKCB, PRKCD, PRKCE, PRKCG, PRKCH, PRKCI, PRKCQ, PRKCZ, PRKD1, PRKD2, PRKD3, PRKN, PSTPIP2, PTEN, PTK2, PTPN11, PTPN12, PTPN18, PTPN6, PTPRJ, PTPRK, PYGB,
RAB35, RAC1, RACK1, RAD17, RADIL, RAF1, RAG1, RASA1, RBBP6, RET, RGS7, RHOA, RHOU, RIC8A, RIN3, RPL13, RPL38, RRAS, RRAS2, RYR1, S1PR1, S1PR4, SARNP, SCARB2, SDC1,
SDC2, SDC3, SDC4, SEC24B, SELE, SERPINC1, SH2B3, SH2D2A, SH2D5, SH3BP2, SH3GL3, SH3KBP1, SH3PXD2A, SH3PXD2B, SHANK2, SHANK3, SHB, SHC1, SIRPA, SKIC8, SLAIN2, SLC23A1, SLC25A13, SLC25A5, SLC25A6,
SMC6, SNAP91, SNX17, SNX18, SNX7, SOCS1, SOCS5, SOCS7, SOS1, SOS2, SPEN, SPHK1, SPINDOC, SPRY1, SPRY2, SPRY3, SPRY4, SRC, STAMBP, STAT3, STAT5A, SUV39H2, SYK, SYN1, SYNCRIP,
SYNJ1, TAB1, TDRD1, TEC, TESPA1, TGOLN2, TNK1, TRA, TRAC, TRAIP, TRAT1, TRB, TRBC1, TRBV12-3, TREM2, TRIM24, TRPC3, TRPM7, TSG101, TTYH2, TUB, TXK, TYROBP, UBASH3A, UBC,
UBR7, USO1, USP18, USP41P, VAV1, VAV2, VAV3, VEGFA, VIL1, WAS, WASL, WDR44, WDR6, WDR77, WIPF1, WIPF2, WIPF3, YES1, YWHAB, YWHAE, YWHAG, YWHAH, YWHAQ, YWHAZ, ZAP70,
ZMYM2, ZP2

Set: PLCG1
phospholipase C, gamma 1. The protein encoded by this gene catalyzes the formation of inositol 1,4,5-trisphosphate and diacylglycerol from phosphatidylinositol 4,5-bisphosphate. This reaction uses calcium as a cofactor and plays an important role in the intracellular transduction of receptor-mediated tyrosine kinase activators. For example, when activated by SRC, the encoded protein causes the Ras guanine nucleotide exchange factor RasGRP1 to translocate to the Golgi, where it activates Ras. Also, this protein has been shown to be a major substrate for heparin-binding growth factor 1 (acidic fibroblast growth factor)-activated tyrosine kinase. Two transcript variants encoding different isoforms have been found for this gene. [provided by RefSeq, Jul 2008] (NCBI Entrez Gene Database, 5335)
Link: http://www.ncbi.nlm.nih.gov/gene/5335
